# Phenylethylamine degradation

Organism: Rattus norvegicus
Source: PANTHER Pathway, Enrichment Map gene sets
Note: members projected from human orthologs

Genes (2):
Aoc1, Aoc3

Identifier: P02766
